# 49 XXXXY syndrome

Organism: Homo sapiens
Source: Enrichr library Rare Diseases AutoRIF Gene Lists
Set type: genes associated with a disease
Resource: https://amp.pharm.mssm.edu/geneshot/

Genes (31):
ALB, AMH, ATL1, C3, CA1, CA2, CFTR, DMD, G6PD, GAL, GLA, IGHD, INSL3, KL, KY, MAL, MBP, MPL, PHF6, PRKN, RPS4X, SHOX, SRI, SRY, STS,
TDH, TPO, TRH, XG, ZFX, ZFY
